Organism: Homo sapiens
Source: Alliance of Genome Resources disease annotations
Evidence codes: IAGP association of genotype and phenotype

Associated genes (1):
- GPD1L (glycerol-3-phosphate dehydrogenase 1 like): implicated, IAGP

Disease: Brugada syndrome 2
A Brugada syndrome that has material basis in heterozygous mutation in the GPD1L gene on chromosome 3p22.
Identifier: DOID:0110219
Synonyms: BRGDA2; GPD1L-RELATED CONDITION
Parent terms: is a Brugada syndrome
